# cytosolic tRNA wobble base thiouridylase complex

Organism: Mus musculus
Source: Gene Ontology annotations
Aspect: cellular component
Evidence codes: IBA biological aspect of ancestor

A complex of two proteins involved in the thiolation of uridine 34 (U34) of tRNAs decoding two-family box triplets.

Genes annotated directly (1):
- Ctu1 (cytosolic thiouridylase subunit 1): part of, IBA

Identifier: GO:0002144
Parent terms: is a intracellular protein-containing complex; is a sulfurtransferase complex
